# thymidine kinase activity

Organism: Arabidopsis thaliana
Source: Gene Ontology annotations
Aspect: molecular function
Evidence codes: IBA biological aspect of ancestor; IDA direct assay; IEA electronic annotation

Catalysis of the reaction: ATP + thymidine = ADP + thymidine 5'-phosphate.

Genes annotated directly (2):
- TK1a (Thymidine kinase): enables, IDA PMID:22897443; IDA PMID:23351158; IEA; IBA
- TK1b (Thymidine kinase): enables, IDA PMID:22897443; IDA PMID:23351158; IDA PMID:30317699; IEA; 1 more

Identifier: GO:0004797
Parent terms: is a deoxynucleoside kinase activity
